Organism: Danio rerio
Source: Gene Ontology annotations
Aspect: biological process
Evidence codes: IBA biological aspect of ancestor

Genes annotated directly (3):
- rnf5 (ring finger protein 5): involved in, IBA
- tbc1d12b (TBC1 domain family, member 12b): involved in, IBA
- tbc1d14 (TBC1 domain family, member 14): involved in, IBA

Further genes annotated to more specific terms (7):
phf23a phf23b rab3gap1 smcr8b snx30 tmem39a wdr45

GO term: regulation of autophagosome assembly
Any process that modulates the frequency, rate or extent of autophagosome assembly.
Identifier: GO:2000785
Synonyms: regulation of autophagic vacuole assembly; regulation of autophagosome biosynthesis; regulation of autophagosome formation
Parent terms: is a regulation of vacuole organization; is a regulation of organelle assembly
Regulates: regulates autophagosome assembly
Child terms with annotated genes: negative regulation of autophagosome assembly (4); positive regulation of autophagosome assembly (3)
